Organism: Mus musculus
Source: Mouse Genome Informatics, Mammalian Phenotype annotations of single-gene genotypes

Genes whose perturbation gives this phenotype (2):
- Igh (immunoglobulin heavy chain complex): Igh<tm1.1Hws>/Igh<tm1.1Hws> PMID:19050258; Igh<tm2.1Hws>/Igh<tm2.1Hws> PMID:19050258; Igh<tm3Hws>/Igh<tm3Hws> PMID:19050258
- Syk (spleen tyrosine kinase): Syk<tm1Paw>/Syk<tm1Paw> PMID:7477353

Further genes annotated to more specific terms (2):
- Rag1 (recombination activating 1)
- Pax5 (paired box 5)

Phenotype: decreased late pro-B cell number
reduced number of the cells in the B lymphocyte lineage that undergo V-DJ rearrangement of the immunoglobulin heavy chain
Identifier: MP:0014404
Synonyms: reduced number of late pro-B cells
Parent terms: is a abnormal late pro-B cell; is a decreased pro-B cell number
Child terms with annotated genes: absent late pro-B cells (2)
